Microtus socialis: curated Gene Ontology annotations
Source: UniProt-GOA
Evidence codes: ISS sequence or structural similarity

mitochondrial inner membrane (cellular component, GO:0005743)
- MT-CYB (Cytochrome b): located in, ISS
